# opn1mw

Organism: Homo sapiens
Source: Harmonizome dataset GeneRIF Biological Term Annotations
Set type: biological term
Association: gene-biological term associations from literature-supported statements describing functions of genes
Measurement: association by literature curation

opsin 1 (cone pigments), medium-wave-sensitive. This gene encodes for a light absorbing visual pigment of the opsin gene family. The encoded protein is called green cone photopigment or medium-wavelength sensitive opsin. Opsins are G-protein coupled receptors with seven transmembrane domains, an N-terminal extracellular domain, and a C-terminal cytoplasmic domain. The long-wavelength opsin gene and multiple copies of the medium-wavelength opsin gene are tandemly arrayed on the X chromosome and frequent unequal recombination and gene conversion may occur between these sequences. X chromosomes may have fusions of the medium- and long-wavelength opsin genes or may have more than one copy of these genes. Defects in this gene are the cause of deutanopic colorblindness. [provided by RefSeq, Mar 2009] (NCBI Entrez Gene Database, 2652)

Genes (2):
OPN1MW OPN1LW
